Bacterial Pantothenate kinase (Bact coaA)
Therapeutic Target Database, literature-reported target

Gene: Bact coaA
Synonyms: Rts protein; Pantothenic acid kinase; Pantothenate kinase
Class: Kinase
EC number: EC 2.7.1.33
Function: Phosphorylates pantothenate (vitamin B5) to form 4'-phosphopantothenate at the expense of a molecule of adenosine triphosphate (ATP). It is the rate-limiting step in the biosynthesis of CoA.

Drugs by highest clinical status
Investigative: Coenzyme A (inhibitor); AMP-PNP (inhibitor)
